# cellular response to BMP stimulus (GO:0071773)

Organism: Gallus gallus
Source: miEAA, GO Annotations indirect mature

microRNAs (1):
gga-miR-221-3p
